# PMC5848610-supp Gr.228809.117 Supplemental Table S4.xlsx-Table S4C-Supplemental Table S4C Differentially Expressed Genes Upon ZFX ZNF711 Both Knock Down In MCF-7

Organism: Homo sapiens
Source: Enrichr library Rummagene signatures
Set type: gene sets mined from supplementary tables of open-access papers
Resource: https://rummagene.com/

Labelled down (115):
TNFAIP2, PPM1E, RHCG, CDRT4, RAET1G, ITGAM, H2BC26, SLC6A9, HMOX1, NR4A1, CHAC1, SIGLEC15, PTPRH, ZNF160, TBC1D8B, CAPN12, AKR1B15, C2CD4A, IL6R, KIF5A, SLC7A5, ADAMTS9, GDF15, TYW1B, LTB,
MAFF, MOSPD2, IL6, ITGA10, ZNF711, ZNF347, CPEB2, DNAJB9, BIRC3, LZTS3, ALDH3A1, ADD3, CYP1B1, ADM2, ST3GAL1, RAET1L, STX11, MAG, ZNF665, SDCBP2, JUN, ATF3, PTAFR, FBXO16, AMMECR1,
TCF7, CALD1, ARHGAP6, IRAK2, BEST1, RELB, FOSL1, HERPUD1, IFIT1, EGF, OAS1, BHLHA15, PLA2G4C, RASD1, PPP1R15A, DDIT3, EAF2, RND1, IFIT1B, TNFAIP3, SLC1A1, CPEB3, LAMA3, NEURL3, DPP4,
IFIT2, GPX1, OAS2, NMNAT2, STRA6, INHBE, NUPR1, MAP1B, KLHDC7B, IER3, HK2, AKR1B10, TYW1, SEZ6, SNTB1, DYNC1I1, SLC7A11, GEM, PTGR1, C3, ICAM1, CPNE4, ZEB1, TNF, DNAH5,
IRF9, RGS16, ACSL4, NKX3-1, PMF1, RAET1E, CYP1A1, CASS4, SDR16C5, FSIP2, FKBP14, ANGPTL4, NR4A3, PMF1-BGLAP, BDKRB2

Study: PMC5848610
